PMC3285188-pone.0031887.s002.xls-ID up-Unnamed 1
Homo sapiens, Enrichr library Rummagene signatures

Study: PMC3285188
Set type: gene sets mined from supplementary tables of open-access papers
Resource: https://rummagene.com/

Labelled up (135):
PSMC3IP, CYBRD1, SNTB2, GEMIN6, PLD1, TNFAIP6, ATP1B1, CAPN12, TANK, PPP1R17, HLA-DQA1, GPRIN3, GRB2, ADGRD1, PDK4, JAG1, LACTB2, CLEC5A, CASP4, COMMD10, TMEM259, USP9X, RRAS2, MRPL50, PECAM1,
CNFN, CLEC4F, PTX3, PSMD10, N4BP2L2, GGACT, RIT1, NAA40, SH2D1A, TNNT1, SH2D1B, CPED1, EIF4B, ZNF557, SYNGR3, RAP1GDS1, ARHGDIA, GAB1, WDSUB1, SRD5A1, HS3ST1, NTNG2, ZBTB1, POP4, CD109,
MCTP2, INO80D, THBD, TAGLN, MGST1, SLCO4C1, CD79B, BRD3OS, DOCK5, OSTM1, TM2D1, WDR1, TIRAP, CTSL, DOCK4, CHST13, GPR84, FOSL2, JUP, S100Z, CARD6, SYNGR1, MTPAP, SYNE1, SUOX,
PLAUR, GLMP, ADAMTS1, ADORA2B, ARHGEF7, RTP4, TMEM273, ZNF558, TNFRSF18, CDKN2A, FAS, SRGAP2, ADRB1, FAM43A, TIGIT, PIF1, ELMOD2, LY6G5C, SGMS2, ACRBP, HLA-DQA2, ADPRH, YIPF6, H2AC4, COLGALT2,
UTS2, CTSV, KNOP1, TDRD9, FCRLA, CLEC4C, H2AC8, CCR1, SPTBN5, CASZ1, SEC14L5, KCNJ2, CLEC4D, GAS1, ARPP19, LGALS8, EBF1, SNX21, VPS41, VNN1, IL18RAP, PRDM1, USP28, ACER3, CLEC7A,
CMC1, CASP5, APOOL, FN1, OGT, PTPRM, PSMD12, FAM76A, CDKN1C, PLA2G4A
